PRKCQ (Homo sapiens): relations recorded in MSigDB transcription factor motif sets

PRKCQ has its expression controlled by MYOD1; REPIN1; SOX9; TCF3; TFAP4.